mitotic DNA replication initiation
Bos taurus, Gene Ontology annotations

Any DNA replication initiation involved in mitotic cell cycle DNA replication.

Identifier: GO:1902975
Synonyms: DNA replication initiation involved in mitotic cell cycle DNA replication
Parent terms: is a nuclear cell cycle DNA replication initiation; is a mitotic cell cycle process; part of mitotic DNA replication
Aspect: biological process
Evidence codes: IBA biological aspect of ancestor; IEA electronic annotation

Genes annotated directly (3):
- MCM3 (minichromosome maintenance complex component 3): involved in, IBA
- POLA1 (DNA polymerase alpha 1, catalytic subunit): involved in, IEA
- CDT1 (chromatin licensing and DNA replication factor 1): involved in, IEA
